# positive regulation of cAMP/PKA signal transduction

Organism: Homo sapiens
Source: Gene Ontology annotations
Aspect: biological process
Evidence codes: IBA biological aspect of ancestor; IDA direct assay; IEA electronic annotation; IGI genetic interaction; IMP mutant phenotype; ISS sequence or structural similarity

Any process that activates or increases the frequency, rate or extent of cAMP/PKA signal transduction.

Genes annotated directly (15):
- PJA2 (praja ring finger ubiquitin ligase 2): involved in, IMP PMID:21423175; IBA; IEA
- NRXN1 (neurexin 1): involved in, IDA PMID:26078884
- MIF (macrophage migration inhibitory factor): involved in, IDA PMID:17045821
- IAPP (islet amyloid polypeptide): involved in, IGI with ComplexPortal:CPX-3187, RAMP3, CALCR (has input PRKAR2A; part of amylin receptor signaling pathway) PMID:22500019; IGI with RAMP3, CALCR (part of amylin receptor signaling pathway) PMID:22500019
- TTN (titin): involved in, IMP PMID:25152160
- NPSR1 (neuropeptide S receptor 1): involved in, IDA PMID:26865629
- ADIPOQ (adiponectin, C1Q and collagen domain containing): involved in, IDA PMID:10982546
- APP (amyloid beta precursor protein): involved in, IDA (part of amylin receptor signaling pathway) PMID:22500019
- CALCR (calcitonin receptor): involved in, IGI with RAMP3, IAPP (has input PRKAR2A; part of amylin receptor signaling pathway) PMID:22500019
- NPS (neuropeptide S): involved in, IDA PMID:26865629
- RAMP3 (receptor activity modifying protein 3): involved in, IGI with IAPP, CALCR (part of amylin receptor signaling pathway) PMID:22500019
- MC1R (melanocortin 1 receptor): involved in, IBA; IEA; ISS PMID:18292087
- UCN (urocortin): involved in, IEA
- MYOM1 (myomesin 1): involved in, IMP PMID:25152160
- SCT (secretin): involved in, IEA

Genes annotated directly: involved in, IBA (4):
- ADCYAP1 (adenylate cyclase activating polypeptide 1)
- GHRH (growth hormone releasing hormone)
- VIP (vasoactive intestinal peptide)
- PJA1 (praja ring finger ubiquitin ligase 1)

Complexes and other annotated entities (2):
- Amylin receptor 3 complex: involved in, IGI with ComplexPortal:CPX-1134 (has input PRKAR2A; part of amylin receptor signaling pathway) PMID:22500019
- Amyloid-beta protein 42 oligomeric complex: involved in, IGI with RAMP3, APP (has input PRKAR2A; part of amylin receptor signaling pathway) PMID:22500019

Identifier: GO:0141163
Synonyms: positive regulation of cAMP/PKA signaling
Parent terms: is a regulation of cAMP/PKA signal transduction; is a positive regulation of intracellular signal transduction
Regulates: positively regulates cAMP/PKA signal transduction
